# Dendritic Cell Sarcoma, Follicular

Organism: Homo sapiens
Source: DisGeNET, all sources
Class: Neoplastic Process

Score below 0.1, mostly text-mined (16):
CMD1B, LAG3, BRAF, BTC, CDKN2A, CR2, EGFR, FCER2, IGH, NRAS, SLC2A1, TGFA, CLDN1, CXCL13, PDCD1LG2, H3P10

UMLS: C1260325
